PD178500
Homo sapiens, Probes & Drugs

Targets (44):
- FGFR1 (fibroblast growth factor receptor 1): biochemical pActivity 6.05
- IKBKE (inhibitor of nuclear factor kappa B kinase subunit epsilon): biochemical pActivity 5.75
- CDK5 (cyclin dependent kinase 5): biochemical pActivity 6.9
- STK17B (serine/threonine kinase 17b): biochemical pActivity 6.45
- IGF1R (insulin like growth factor 1 receptor): biochemical pActivity 5.6
- FLT1 (fms related receptor tyrosine kinase 1): biochemical pActivity 5.95
- PRKAA1 (protein kinase AMP-activated catalytic subunit alpha 1): biochemical pActivity 5.95
- FLT3 (fms related receptor tyrosine kinase 3): biochemical pActivity 6.7
- FYN (FYN proto-oncogene, Src family tyrosine kinase): biochemical pActivity 5.3
- MAPK9 (mitogen-activated protein kinase 9): biochemical pActivity 5.9
- MAP4K4 (mitogen-activated protein kinase kinase kinase kinase 4): biochemical pActivity 6.6
- JAK3 (Janus kinase 3): biochemical pActivity 5.6
- MAP2K2 (mitogen-activated protein kinase kinase 2): biochemical pActivity 5.65
- CSNK1A1 (casein kinase 1 alpha 1): biochemical pActivity 6.45
- PDPK1 (3-phosphoinositide dependent protein kinase 1): biochemical pActivity 6.02
- DYRK1B (dual specificity tyrosine phosphorylation regulated kinase 1B): biochemical pActivity 5.7
- LTK (leukocyte receptor tyrosine kinase): biochemical pActivity 6.0
- MAP2K1 (mitogen-activated protein kinase kinase 1): biochemical pActivity 6.0
- LRRK2 (leucine rich repeat kinase 2): biochemical pActivity 6.45
- SRPK1 (SRSF protein kinase 1): biochemical pActivity 6.44
- AKT1 (AKT serine/threonine kinase 1): biochemical pActivity 5.64; cellular pActivity 5.52
- AURKB (aurora kinase B): biochemical pActivity 7.55
- PRKD3 (protein kinase D3): biochemical pActivity 5.8
- RPS6KA3 (ribosomal protein S6 kinase A3): biochemical pActivity 6.2
- PTK2 (protein tyrosine kinase 2): biochemical pActivity 6.05
- MST1R (macrophage stimulating 1 receptor): biochemical pActivity 6.8
- TLK2 (tousled like kinase 2): biochemical pActivity 6.33
- NTRK2 (neurotrophic receptor tyrosine kinase 2): biochemical pActivity 6.75
- PDGFRB (platelet derived growth factor receptor beta): biochemical pActivity 6.8
- MAPK8 (mitogen-activated protein kinase 8): biochemical pActivity 5.9
- TYRO3 (TYRO3 protein tyrosine kinase): biochemical pActivity 5.6
- KDR (kinase insert domain receptor): biochemical pActivity 6.9
- RET (ret proto-oncogene): biochemical pActivity 6.65; cellular pActivity 6.34
- MAP4K2 (mitogen-activated protein kinase kinase kinase kinase 2): biochemical pActivity 5.6
- NTRK1 (neurotrophic receptor tyrosine kinase 1): biochemical pActivity 5.7
- CLK4 (CDC like kinase 4): biochemical pActivity 6.1
- DAPK3 (death associated protein kinase 3): biochemical pActivity 5.7
- AURKA (aurora kinase A): biochemical pActivity 6.0
- NTRK3 (neurotrophic receptor tyrosine kinase 3): biochemical pActivity 6.2
- CDK7 (cyclin dependent kinase 7): biochemical pActivity 5.7
- CSF1R (colony stimulating factor 1 receptor): biochemical pActivity 6.35
- CHEK1 (checkpoint kinase 1): biochemical pActivity 5.9
- ALK (ALK receptor tyrosine kinase): biochemical pActivity 5.65
- LCK (LCK proto-oncogene, Src family tyrosine kinase): biochemical pActivity 5.4
